# heterochromatin

Organism: Homo sapiens
Source: miEAA, miRPathDB GO Cellular component mature

microRNAs (34):
- hsa-let-7a-5p
- hsa-miR-100-5p
- hsa-miR-186-5p
- hsa-miR-1296-5p
- hsa-let-7c-5p
- hsa-miR-548h-3p
- hsa-miR-181c-5p
- hsa-miR-615-3p
- hsa-miR-34a-5p
- hsa-miR-520d-5p
- hsa-miR-548z
- hsa-miR-200c-3p
- hsa-miR-331-3p
- hsa-miR-19a-3p
- hsa-miR-155-5p
- hsa-miR-193b-3p
- hsa-miR-744-5p
- hsa-miR-3978
- hsa-miR-181b-5p
- hsa-miR-19b-3p
- hsa-miR-29a-3p
- hsa-miR-484
- hsa-miR-30a-5p
- hsa-miR-524-5p
- hsa-miR-29c-3p
- hsa-miR-548at-5p
- hsa-miR-877-3p
- hsa-miR-107
- hsa-miR-92a-3p
- hsa-miR-33b-3p
- hsa-let-7b-5p
- hsa-miR-548bb-3p
- hsa-miR-138-5p
- hsa-miR-29b-3p
